Organism: Homo sapiens
Source: Harmonizome dataset PFOCR Pathway Figure Associations 2024
Set type: pathway
Association: protein-pathway associations extracted from figures in published literature
Measurement: association by literature curation

Genes (21):
DNMT3B, FBXO45, IFNAR1, IFNAR2, IFNGR1, IFNGR2, IFNLR1, IRF3, IRF9, JAK1, JAK2, MAVS, NBR1, OTUB1, PARP1, RNF5, SOCS1, STAT1, TOLLIP, TRAF6, TYK2

Set: PMC11083682__F2
Influenza viral degradation of cellular proteins involved in the interferon responses (Pathway Figure Optical Character Recognition, )
Study: PMC11083682
Link: https://pfocr.wikipathways.org/figures/PMC11083682__F2.html
